Organism: Mus musculus
Source: Alliance of Genome Resources disease annotations
Evidence codes: TAS traceable author statement

Associated genes (1):
- Atp6v1b1 (ATPase, H+ transporting, lysosomal V1 subunit B1): implicated, TAS (Atp6v1b1<vtx>) PMID:28934385

Further genes annotated to more specific terms (3):
- Foxi1 (forkhead box I1)
- Kcnj10 (potassium inwardly-rectifying channel, subfamily J, member 10)
- Slc26a4 (solute carrier family 26, member 4)

Disease: enlarged vestibular aqueduct
A vestibular disease that is characterized by progressive hearing loss resulting from congenital enlargement of the vestibular aqueducts.
Identifier: DOID:0050332
Synonyms: EVA; large vestibular aqueduct
Parent terms: is a vestibular disease
Child terms with annotated genes: autosomal recessive nonsyndromic deafness 4 (3)
